MSGN1 (mesogenin 1)
Homo sapiens, ChEA3 tissue library, breast

Content: genes co-expressed with the factor in samples of this tissue

Co-expressed genes (300):
FGFBP1, SUGCT, SYNGR4, SPRR1B, DEGS1, MMP28, AC078899.4, RPS6KA1, SSU72P6, SMIM10L2A, ZFP57, SOX15, DHRS1, SFTA3, RP11-547M24.1, CALML3, ETHE1, P3H2, RAB38, FBXO2, CARD18, GNAL, RP11-603B13.1, TREM2, SSU72L1,
RAET1G, CSTA, EFNB1, NEFL, PPP1R14C, NSG1, AC104650.1, C22orf23, SERINC2, IL20RB, ENC1, IRX4, CARD17P, GJB5, KRT5, PNLIPRP3, BMS1P13, SH3RF2, CBR1, MICALL1, CES2, SLC2A9, CDIP1, SDC1, C1orf116,
KLK9, ZBED2, RP11-459D22.1, NXN, KRT14, APOBEC3C, KCTD1, CDHR1, LCE1F, HAS3, PI4K2A, TGM1, GSTP1, KRT17, KRABD1, KRT15, PYGB, FXYD3, PAK6, CDH3, INPP5D, TSPO, HOXB9, GM2A, TM7SF3,
RAB7B, ITGB4, KLK5, GPR15LG, CARD10, GPR87, SFN, HES2, KLK8, ADAM23, TSPAN1, KRT6B, BBOX1, RP11-544M22.3, GNA15, PCBP4, DUSP7, C1orf74, HADH, KRT16, NTF4, HTR7, FSCN1, RASSF10, CNTN3,
NIPAL4, ARTN, DGKA, SH3BP1, KIAA0930, RHOD, TP63, NECTIN1, PLCH2, DMKN, RP11-65B7.2, MRGPRX4, IRX1, VSNL1, KLK10, ANXA3, TMEM256-PLSCR3, THSD1, CLMB, PRSS12, TNFSF9, RIPK4, SPRR4, TRIM29, TINAGL1,
RTKN, TUBB6, RPTN, RABGGTA, FBLIM1, IGFL3, NUDT11, FDPS, CFTR, RPSAP41, NAP1L4, IGFBP2, ACY1, SOSTDC1, CTC-518B2.8, GPR153, PDLIM4, IVL, PORCN, AC010153.3, ACAT2, RP11-475I24.9, CCND2, BTG3, COL17A1,
KLK7, BLCAP, ARHGEF4, STN1, DAB2IP, CBLC, IRF6, SERPINB5, FJX1, TMEM102, ANXA8, TBC1D14, PKP3, UQCRC1, PERP, MPZL1, AC138028.1, TXNDC17, RBBP8, SPINK6, SLC20A2, TRNP1, IFFO2, DSG3, TSLP,
FLRT3, PRDX5, KRT6A, STARD5, DKK3, TPRG1L, BBLN, AC006548.19, GSTA4, TMBIM1, ZFAT, TRIM53AP, NANOS1, COL4A6, PARD6G, SACK1F, IFNE, CCDC8, PROM1, DCP1B, AREG, TIGAR, LAD1, TACSTD2, FDFT1,
C6orf15, WFDC2, ACOT7, FEZ1, CREG1, MARVELD1, LIMK2, HS3ST2, IFNWP19, CD1D, S100A2, GSDME, PI3, AL022345.7, PROCR, CAPN1, HMGB3P8, KLF5, RP11-123J14.4, CASP1, MIA, EPGN, ITGA3, CLTB, HOXA1,
IGFL1, AC007274.5, USP9YP34, KCTD4, RBMY2TP, PTPRZ1, FAT2, FOLR3, NLRP3P1, MFSD2A, CTSC, ALDH7A1, B3GNT8, TMEM51, MSMO1, ELOVL4, HSD17B12, RNASE7, RP1-172H20.4, BNC1, FAM110C, SMOC1, VPS37B, SLPI, SIRPA,
COL7A1, CCNA1, IFNGR2, LPAR3, ASCL4, SLC34A2, PDLIM1, APTX, CLCA2, LYPLA2, RP11-1008M1.1, ADCYAP1, ALOXE3, FGF11, IGHD2OR15-2A, IGHD2OR15-2B, MVD, BNIP3P15, AGTRAP, RP11-790I12.4, MPZL2, SGK1, MIPEP, GJB3, S100A8,
RP11-420K14.9, PKP1, MELTF, NEURL3, RP11-719K4.3, SLC16A1, PHLDA3, DSC3, PHLDA1, GALNT11, CDY10P, EOGT, TNS4, S100A9, NCS1, NOXO1, POPDC1, NPC2, PREP, IPO13, SESN2, LAMB3, PGLYRP3, ADTRP, HOXB5
